Organism: Macaca mulatta
Source: Gene Ontology annotations
Aspect: biological process
Evidence codes: IBA biological aspect of ancestor; IEA electronic annotation

Genes annotated directly: involved in, IBA (10):
- SYP (synaptophysin)
- CAMK2G (calcium/calmodulin dependent protein kinase II gamma)
- A0A5F7ZBM9
- VGF (VGF nerve growth factor inducible)
- NCDN (neurochondrin)
- ARC (activity regulated cytoskeleton associated protein)
- CAMK2A (calcium/calmodulin dependent protein kinase II alpha)
- CAMK2D (calcium/calmodulin dependent protein kinase II delta)
- MAPKAPK3 (MAPK activated protein kinase 3)
- CAMK2B (calcium/calmodulin dependent protein kinase II beta)

Genes annotated directly: involved in, IEA (5):
- CHRD (chordin)
- GRIN2B (glutamate ionotropic receptor NMDA type subunit 2B)
- JPH3 (junctophilin 3)
- NOG (noggin)
- NSMF (NMDA receptor synaptonuclear signaling and neuronal migration factor)

Further genes annotated to more specific terms (19):
- A0A5F7ZJN7
- APP (amyloid beta precursor protein)
- CLN3 (CLN3 lysosomal/endosomal transmembrane protein, battenin)
- FMR1 (Fragile X messenger ribonucleoprotein 1)
- FXR1 (FMR1 autosomal homolog 1)
- FXR2 (FMR1 autosomal homolog 2)
- GRIK2 (glutamate ionotropic receptor kainate type subunit 2)
- GSG1L (GSG1 like)
- NDST1 (N-deacetylase and N-sulfotransferase 1)
- NETO1 (neuropilin and tolloid like 1)
- NEURL1 (neuralized E3 ubiquitin protein ligase 1)
- RAB3A (RAB3A, member RAS oncogene family)
- RAB5A (RAB5A, member RAS oncogene family)
- SHANK3 (SH3 and multiple ankyrin repeat domains 3)
- SHISA6 (shisa family member 6)
- SHISA8 (shisa family member 8)
- SHISA9 (shisa family member 9)
- SLC4A10 (solute carrier family 4 member 10)
- SLC8A2 (solute carrier family 8 member A2)

GO term: regulation of neuronal synaptic plasticity
A process that modulates neuronal synaptic plasticity, the ability of neuronal synapses to change as circumstances require. They may alter function, such as increasing or decreasing their sensitivity, or they may increase or decrease in actual numbers.
Identifier: GO:0048168
Parent terms: is a regulation of synaptic plasticity
Child terms with annotated genes: regulation of long-term neuronal synaptic plasticity (11); regulation of short-term neuronal synaptic plasticity (10)
